# transmembrane protein transporter activity

Organism: Caenorhabditis elegans
Source: Gene Ontology annotations
Aspect: molecular function
Evidence codes: IBA biological aspect of ancestor; IEA electronic annotation; ISS sequence or structural similarity

Enables the transfer of a protein from one side of a membrane to the other.

Genes annotated directly (10):
- timm-23 (Mitochondrial import inner membrane translocase subunit TIM23): enables, ISS; IBA
- timm-17B.2 (Translocase, Inner Mitochondrial Membrane): contributes to, IBA
- sec-61.G (Protein transport protein Sec61 subunit gamma): enables, IEA; IBA
- sec-62 (Translocation protein SEC62): enables, IBA
- timm-17B.1 (putative mitochondrial import inner membrane translocase subunit tim-17B.1): contributes to, IBA | enables, IEA
- sec-61.A (Translocon Sec61/SecY plug domain-containing protein): enables, IBA
- C47G2.3 (Mitochondrial import inner membrane translocase subunit tim-22): enables, IBA
- tomm-70 (Mitochondrial import receptor subunit tomm-70): contributes to, IBA
- tomm-22 (Mitochondrial import receptor subunit TOM22 homolog): contributes to, IBA
- tomm-40 (Mitochondrial import receptor subunit TOM40 homolog): enables, IEA; IBA

Identifier: GO:0008320
Synonyms: protein transmembrane transporter activity
Parent terms: is a macromolecule transmembrane transporter activity; is a protein transporter activity
Child terms with annotated genes: protein-transporting ATPase activity (1)
